# PMC10041518__F2

Organism: Homo sapiens
Source: Harmonizome dataset PFOCR Pathway Figure Associations 2024
Set type: pathway
Association: protein-pathway associations extracted from figures in published literature
Measurement: association by literature curation

Nucleotides fuel cancer cell growth and proliferation (Pathway Figure Optical Character Recognition, )

Genes (8):
- OGT (O-linked N-acetylglucosamine (GlcNAc) transferase)
- MYC (MYC proto-oncogene, bHLH transcription factor)
- DHODH (dihydroorotate dehydrogenase (quinone))
- DHFR (dihydrofolate reductase)
- ME1 (malic enzyme 1)
- CDA (cytidine deaminase)
- C3 (complement C3)
- HIF1A (hypoxia inducible factor 1 subunit alpha)

Study: PMC10041518
Link: https://pfocr.wikipathways.org/figures/PMC10041518__F2.html
